# Nonepileptic Seizures

Organism: Homo sapiens
Source: DisGeNET, all sources
Class: Disease or Syndrome

Score 0.3 or more (101):
BDNF ABAT ACAT1 ACHE ADCYAP1 ADORA2A ADRA1B AGT ALAD ALPL APEX1 APOE ATP7A BCHE CAT CCK CHAT CHRM1 CHRNA3 CHRNA4 CHRNA5 CHRNA7 CHRNB4 CLU ABCC2
CNR1 CRH CYP11A1 DRD1 DRD2 DRD3 FAAH FGF2 FOXG1 FOS GABRA5 GAD2 GAMT GNB3 GRIK1 HTR1A HTR1B IDH2 IFNB1 IL1B IL6 IMPA1 INS KCNA2 KCNJ11
KCNQ2 LEP LETM1 MECP2 MT3 NGF NGFR NOS1 NOS2 NPY OPRK1 OPRM1 OXT PAM PDYN POLG POMC PRKCD PTGS2 PVALB REST SLC1A1 SLC2A1 SLC6A1 SLC6A2
SLC8A1 SLC8A3 SOD2 SST SSTR2 CDKL5 SYN2 TBCD TCF4 TRH TSC1 TSC2 SLC30A1 MPDZ NRP2 SIGMAR1 PNKP GHRL RBFOX1 CNNM2 PLPPR1 SLC17A7 SLC12A5 MIB1 PIGM
HCN1

Score 0.1 to 0.3 (1):
- ABCB1 (ATP binding cassette subfamily B member 1)

UMLS: C3495874
